GO term: regulation of thyroid-stimulating hormone secretion
Species: Mus musculus
Database: Gene Ontology annotations
Description: Any process that modulates the frequency, rate or extent of thyroid-stimulating hormone secretion.
Identifier: GO:2000612
Synonyms: regulation of thyroid stimulating hormone secretion; regulation of TSH secretion
Parent terms: is a regulation of peptide hormone secretion
Regulates: regulates thyroid-stimulating hormone secretion
Child terms with annotated genes: positive regulation of thyroid-stimulating hormone secretion (1)
Aspect: biological process
Evidence codes: IEA electronic annotation; ISO sequence orthology; ISS sequence or structural similarity

Genes annotated directly (1):
- Pax8 (paired box 8): involved in, ISS; IEA; ISO

Further genes annotated to more specific terms (1):
- Sirt1 (sirtuin 1)
